Organism: Danio rerio
Source: FishEnrichr library GO Biological Process 2018
Set type: genes annotated to a Gene Ontology biological process

Genes (17):
vtg5, vtg4, nrip1a, cdkn1bb, vtg2, vtg7, esr1, vtg1, cdkn1ba, vtg6, gper1, cyp19a1b, nrip1b, si:dkey-4c23, cyp19a1a, myod1, vtg3

Gene list: response to estradiol (GO:0032355)
